GO term: endomitotic cell cycle
Species: Gallus gallus
Database: Gene Ontology annotations
Description: A mitotic cell cycle in which chromosomes are replicated and sister chromatids separate, but spindle formation, nuclear membrane breakdown and nuclear division do not occur, resulting in an increased number of chromosomes in the cell.
Identifier: GO:0007113
Parent terms: is a mitotic cell cycle
Aspect: biological process
Evidence codes: IEA electronic annotation

Genes annotated directly (1):
- CIB1 (calcium and integrin binding family member 1): involved in, IEA
